Organism: Rattus norvegicus
Source: miEAA, GO Annotations indirect mature

microRNAs (2):
- rno-miR-124-3p
- rno-miR-203a-3p

microRNA set: positive regulation of neutrophil chemotaxis (GO:0090023)
